Gene signatures from one study
Organism: Homo sapiens
Source: MSigDB 2026.2.Hs, chemical and genetic perturbations
Publication: Gargalovic PS et al., PMID 16912112

Oxidized phospholipids are thought to promote atherogenesis by stimulating endothelial cells (ECs) to produce inflammatory cytokines, such as IL-8. In studies with mouse models, we previously demonstrated that genetic variation in inflammatory responses of endothelial cells to oxidized lipids contributes importantly to atherosclerosis susceptibility. We now show that similar variations occur in cultured aortic ECs derived from multiple heart transplant donors. These variations were stably maintained between passages and, thus, reflect either genetic or epigenetic regulatory differences. Expression array analysis of aortic EC cultures derived from 12 individuals revealed that >1,000 genes were regulated by oxidized phospholipids. We have used the observed variations in the sampled population to construct a gene coexpression network comprised of 15 modules of highly connected genes. We show that several identified modules are significantly enriched in genes for known pathways and confirm a module enriched for unfolded protein response (UPR) genes using siRNA and the UPR inducer tunicamycin. On the basis of the constructed network, we predicted that a gene of unknown function (MGC4504) present in the UPR module is a target for UPR transcriptional activator ATF4. Our data also indicate that IL-8 is present in the UPR module and is regulated, in part, by the UPR. We validate these by using siRNA. In conclusion, we show that interindividual variability can be used to group genes into pathways and predict gene-gene regulatory relationships, thus identifying targets potentially involved in susceptibility to common diseases such as atherosclerosis.

GARGALOVIC_RESPONSE_TO_OXIDIZED_PHOSPHOLIPIDS_BLACK_DN
Genes from the black module which are dn-regulated in HAEC cells (primary aortic endothelium) after exposure to the oxidized 1-palmitoyl-2-arachidonyl-sn-3-glycerophosphorylcholine (oxPAPC). Source: Table 1S: module=black & fold change < 0.667.
11 genes: ABHD10, ELAC1, LRATD2, MTSS1, OSGEPL1, PIK3C2B, SLC30A1, SMAD3, TARS2, ZEB2, ZNF22

GARGALOVIC_RESPONSE_TO_OXIDIZED_PHOSPHOLIPIDS_BLACK_UP
Genes from the black module which are up-regulated in HAEC cells (primary aortic endothelium) after exposure to the oxidized 1-palmitoyl-2-arachidonyl-sn-3-glycerophosphorylcholine (oxPAPC). Source: Table 1S: module=black & fold change >= 1.5.
35 genes: OSGIN2, ATP11B, RGMB, CDC42EP2, NFE2L2, PRNP, ABHD4, CD55, CDKN1A, LATS2, GCH1, MOB2, RHPN2, AKIRIN2, TFEC, CCDC82, CLK1, PLAGL1, ZNF44, F2RL2, SRC, SQLE, TRIB3, DUSP14, ETV5, ZNF654, SPRY4, RNF227, KLF2, EIF1, UBBP1, ERRFI1, SNX16, ZBTB21, CCDC93

GARGALOVIC_RESPONSE_TO_OXIDIZED_PHOSPHOLIPIDS_BLUE_DN
Genes from the blue module which are dn-regulated in HAEC cells (primary aortic endothelium) after exposure to the oxidized 1-palmitoyl-2-arachidonyl-sn-3-glycerophosphorylcholine (oxPAPC). Source: Table 1S: module=blue & fold change < 0.667.
64 genes: NREP, GSTA4, MECOM, FANCF, HOXB3, CH25H, GSPT2, FBXL15, HOXA2, CCNF, ATOH8, CMTM3, PIK3R3, C2orf68, GDPD1, HILPDA, AGGF1, TMEM50B, GPAM, NAPEPLD, KCNH7, ENSG00000240497, PINX1, BMP2K, BMP4, HEATR6, THUMPD3, SUOX, SIX5, RUNX1T1, SNN, FUT8-AS1, LIPT1, CSTF2T, HTT, RBM43, GATA6-AS1, CASP8, VWA5A, GATA6, MEIS1, MBLAC2, FBXO42, SOX7, DNAAF2, MYLIP, PALMD, AMACR, PTCD2, PATZ1, ZFP36L2, TNFRSF1B, ZNF397, DHX35, ELK3, AKNA, FAM117B, ZNF462, FZD2, ACBD4, PRMT6, RALGPS2, HOXA3, FAN1

GARGALOVIC_RESPONSE_TO_OXIDIZED_PHOSPHOLIPIDS_BLUE_UP
Genes from the blue module which are up-regulated in HAEC cells (primary aortic endothelium) after exposure to the oxidized 1-palmitoyl-2-arachidonyl-sn-3-glycerophosphorylcholine (oxPAPC). Source: Table 1S: module=blue & fold change >= 1.5.
138 genes: STIP1, SOWAHC, MIR22HG, ESM1, SOS1, GPAT3, CWC25, SERTAD1, SAMSN1, ZBTB21, NFATC2, CHORDC1, KIF21A, HSPA1A, HSPB8, VCPIP1, CXCL8, NUTM2B-AS1, SPIRE1, KDM7A, ZNF264, CREBBP, F3, PNPLA8, ZNRF3, KANSL1L, MACO1, RELN, ZFAND2A, CXCL3, PXDC1, EIF5, SESN2, OSER1, VPS37A, YRDC, SMURF1, RNF24, HBEGF, TSC22D3, CREM, KLF5, ZNF468, GLA, DNAJB6, EID3, HAPSTR1, MAP1LC3B, N4BP2L2, MXD1, RELB, RTCA, AHSA1, DNAJA4, CASP3, ZNF222, RBM33, MAFG, LRRFIP2, RBBP6, HSPH1, PCF11, ZNF473, ATF3, DNAJB1, RCAN1, RRP7A, KCTD5, ZNF394, TNFSF9, CBLL1, AKIRIN2, RYBP, CCNG2, AMMECR1L, PPP3CC, PNP, CNST, FRS2, RGMB, PCYT1A, CPEB4, LURAP1L, DNAJB9, KLHL21, PMAIP1, KIF1B, KITLG, TRIB1, IFRD1, KBTBD8, AIFM2, BAG3, ZBTB43, C10orf88, ZC3H12C, SAV1, SLC19A2, UBALD2, EMP1, TMEM217, SLC3A2, MTHFD2L, STK17A, FOSL1, SPINDOC, HSPA4L, JUND, DDIT3, HSPA6, MILIP, SMCR8, RHEBL1, RSL1D1, GNA13, JMJD6, AGO2, WDR20, INHBA, MAFK, HSPA1B, BACH1, PHF1, RORA, KLHL28, PLAUR, HERPUD1, SRXN1, DEDD2, RAB23, MOSMO, MIR3682, BRF2, MIR4458HG, FGFR1OP2, DNAJA1, E2F6, NFIL3

GARGALOVIC_RESPONSE_TO_OXIDIZED_PHOSPHOLIPIDS_BROWN_UP
Genes from the brown module which are up-regulated in HAEC cells (primary aortic endothelium) after exposure to the oxidized 1-palmitoyl-2-arachidonyl-sn-3-glycerophosphorylcholine (oxPAPC). Source: Table 1S: module=brown & fold change >= 1.5.
17 genes: ADRB2, ANKRD33B, CPNE8, CYP51A1, IAH1, INSIG1, KCTD21, LPIN2, MIR221, MIR29B2, MSMO1, NQO1, PTGR1, SLC2A3, SQLE, SQSTM1, TNPO1

GARGALOVIC_RESPONSE_TO_OXIDIZED_PHOSPHOLIPIDS_CYAN_UP
Genes from the cyan module which are up-regulated in HAEC cells (primary aortic endothelium) after exposure to the oxidized 1-palmitoyl-2-arachidonyl-sn-3-glycerophosphorylcholine (oxPAPC). Source: Table 1S: module=cyan & fold change >= 1.5.
17 genes: PTGER4, CCDC117, ARF6, CITED2, SETD5, PTP4A1, GSR, TFE3, CSGALNACT2, SLC7A1, PSEN1, GNA13, USP12P1, AKIRIN2, CDK17, CREBRF, ADAM17

GARGALOVIC_RESPONSE_TO_OXIDIZED_PHOSPHOLIPIDS_GREEN_DN
Genes from the green module which are dn-regulated in HAEC cells (primary aortic endothelium) after exposure to the oxidized 1-palmitoyl-2-arachidonyl-sn-3-glycerophosphorylcholine (oxPAPC). Source: Table 1S: module=green & fold change < 0.667.
25 genes: RPP25, ANKRD11, B4GALT5, THUMPD3, NAV1, IFT38, SERPINB9, EHMT2, FRMD6-AS2, CEP126, ASTE1, PRDM15, PRICKLE1, PATZ1, NFYA, MXD3, NUMA1, PSRC1, NSD1, RNF145, DYRK2, H1-0, DUS2, ART4, TMEM177

GARGALOVIC_RESPONSE_TO_OXIDIZED_PHOSPHOLIPIDS_GREEN_UP
Genes from the green module which are up-regulated in HAEC cells (primary aortic endothelium) after exposure to the oxidized 1-palmitoyl-2-arachidonyl-sn-3-glycerophosphorylcholine (oxPAPC). Source: Table 1S: module=green & fold change >= 1.5.
28 genes: TNFRSF10A, CSNK1G1, SGMS2, FAM120AOS, LDLR, CPNE8, DUSP6, SIK1, AKR1B10, TMEM171, SERPINE2, IDI1, CREM, RAB23, GNE, SOCS3, STIP1, ANKRD28, IFNE, MALT1, SLC4A7, CHD2, RCAN1, LINC-PINT, ETV5, GEM, HDAC9, CPEB4

GARGALOVIC_RESPONSE_TO_OXIDIZED_PHOSPHOLIPIDS_GREY_DN
Genes from the grey module which are dn-regulated in HAEC cells (primary aortic endothelium) after exposure to the oxidized 1-palmitoyl-2-arachidonyl-sn-3-glycerophosphorylcholine (oxPAPC). Source: Table 1S: module=grey & fold change < 0.667.
79 genes: EEIG2, KNOP1, HOXA5, AGPS, STAT1, TNK2, ZNF503, RAPGEF5, PDGFB, DUSP10, LYPD1, GJA5, C1QTNF6, NSUN5, GBP1, GRAP, PPAN, FOXP1, RHOBTB3, HRCT1, FRMD3, LIPG, PCDH17, ZNF395, EVI2B, ATOH8, JADE1, STK38L, FOXC1, MGARP, PGRMC2, LMO2, TMT1A, EXOSC4, MB21D2, NSUN5P1, DUXAP8, SESN3, TFAP2A, B3GNT5, KANK2, ADORA2A, IFIT1, TBX18, CROT, NYNRIN, ENSG00000291006, SH2D3C, HEY2, MECOM, MT1F, ZMYND8, SMAD7, ACKR3, IFIT5, ARL4A, PRSS23-AS1, CYRIA, SMIM3, DUSP23, TBX1, PIDD1, GXYLT2, FLRT2, CRISPLD1, RUNX1T1, RASSF10, SOX4, IFIT3, AURKB, RPRD1A, SHISA3, TCIM, OXLD1, PLIN2, SPAAR, FZD8, PPP1R3C, PHLDB2

GARGALOVIC_RESPONSE_TO_OXIDIZED_PHOSPHOLIPIDS_GREY_UP
Genes from the grey module which are up-regulated in HAEC cells (primary aortic endothelium) after exposure to the oxidized 1-palmitoyl-2-arachidonyl-sn-3-glycerophosphorylcholine (oxPAPC). Source: Table 1S: module=grey & fold change >= 1.5.
19 genes: ADAMTS1, ADAMTS9, ARRDC4, CCDC68, CREBRF, DUSP5, EMP1, FNIP1, HERPUD2, INSIG1-DT, IRAK2, LBH, NAV3, NHSL3, RORA, SOS1, TFEC, TRIM16, ZSCAN31

GARGALOVIC_RESPONSE_TO_OXIDIZED_PHOSPHOLIPIDS_LIGHTGREEN_DN
Genes from the lightgreen module which are dn-regulated in HAEC cells (primary aortic endothelium) after exposure to the oxidized 1-palmitoyl-2-arachidonyl-sn-3-glycerophosphorylcholine (oxPAPC). Source: Table 1S: module=lightgreen & fold change < 0.667.
8 genes: CIRBP, RALGDS, GIMAP4, RARB, SPOCD1, CD40, WSB1, ARGLU1

GARGALOVIC_RESPONSE_TO_OXIDIZED_PHOSPHOLIPIDS_LIGHTYELLOW_UP
Genes from the lightyellow module which are up-regulated in HAEC cells (primary aortic endothelium) after exposure to the oxidized 1-palmitoyl-2-arachidonyl-sn-3-glycerophosphorylcholine (oxPAPC). Source: Table 1S: module=lightyellow & fold change >= 1.5.
11 genes: ABHD3, CSGALNACT2, GNA13, IER5, PIM1, PNPLA8, RBBP6, SIRT1, UGDH, USP12, ZDHHC18

GARGALOVIC_RESPONSE_TO_OXIDIZED_PHOSPHOLIPIDS_MAGENTA_DN
Genes from the magenta module which are dn-regulated in HAEC cells (primary aortic endothelium) after exposure to the oxidized 1-palmitoyl-2-arachidonyl-sn-3-glycerophosphorylcholine (oxPAPC). Source: Table 1S: module=magenta & fold change < 0.667.
12 genes: AGGF1, DBR1, DIDO1, ETAA1, GPAM, IMP3, IRAK1BP1, KBTBD6, MIDEAS, RANBP6, RSBN1L, RTL6

GARGALOVIC_RESPONSE_TO_OXIDIZED_PHOSPHOLIPIDS_MAGENTA_UP
Genes from the magenta module which are up-regulated in HAEC cells (primary aortic endothelium) after exposure to the oxidized 1-palmitoyl-2-arachidonyl-sn-3-glycerophosphorylcholine (oxPAPC). Source: Table 1S: module=magenta & fold change >= 1.5.
29 genes: ZNF844, ABL2, GABARAPL1, HAPSTR1, DUSP16, FOSL2, FBXO30, MAFG, NUP153-AS1, BTN2A1, PTP4A1, PRDM4, KLF6, LINC00622, DNAJA1, RASD1, BPGM, RIT1, ZSWIM6, MAFF, UBB, PPP1R15A, KANSL1L, KIAA0232, PTGS2, CSRNP1, HSPA8, TNPO1, LATS2

GARGALOVIC_RESPONSE_TO_OXIDIZED_PHOSPHOLIPIDS_PINK_DN
Genes from the pink module which are dn-regulated in HAEC cells (primary aortic endothelium) after exposure to the oxidized 1-palmitoyl-2-arachidonyl-sn-3-glycerophosphorylcholine (oxPAPC). Source: Table 1S: module=pink & fold change < 0.667.
34 genes: ACKR4, ARHGAP28, BBS10, CEP68, CERT1, CRACR2B, CYP26B1, DEPP1, EHD3, FILIP1, GBP2, GIMAP2, GIMAP6, GIMAP7, GIMAP8, HECW2-AS1, HS3ST1, LONRF3, LPAR6, LRIG3, LYN, MEF2C, MYCN, NRP2, PALMD, PLXNA4, SEMA6D, THBD, TMEM140, TNFSF10, ZEB2, ZNF436, ZNF608, ZNF704

GARGALOVIC_RESPONSE_TO_OXIDIZED_PHOSPHOLIPIDS_PURPLE_DN
Genes from the purple module which are dn-regulated in HAEC cells (primary aortic endothelium) after exposure to the oxidized 1-palmitoyl-2-arachidonyl-sn-3-glycerophosphorylcholine (oxPAPC). Source: Table 1S: module=purple & fold change < 0.667.
15 genes: ADAMTS6, ANAPC5, CCDC18-AS1, FOXP1, IFFO1, LAMB1, MOV10L1, MTUS1, PRAG1, RALGAPA2, RBMX, SLC40A1, SNORD81, STAT1, ZNF708

GARGALOVIC_RESPONSE_TO_OXIDIZED_PHOSPHOLIPIDS_RED_DN
Genes from the red module which are dn-regulated in HAEC cells (primary aortic endothelium) after exposure to the oxidized 1-palmitoyl-2-arachidonyl-sn-3-glycerophosphorylcholine (oxPAPC). Source: Table 1S: module=red & fold change < 0.667.
26 genes: CEP68, CLEC14A, EEF2K, EPHA4, FAM78A, FRY, GIMAP1, GIT2, HLX, INKA1, KLHL3, MAFB, MLYCD, NR5A2, RAB11A, RALA, RHOBTB1, SAMD13, SESN1, SPTLC2, SUOX, TRIM34, TXNIP, VGLL4, ZKSCAN4, ZNF436

GARGALOVIC_RESPONSE_TO_OXIDIZED_PHOSPHOLIPIDS_RED_UP
Genes from the red module which are up-regulated in HAEC cells (primary aortic endothelium) after exposure to the oxidized 1-palmitoyl-2-arachidonyl-sn-3-glycerophosphorylcholine (oxPAPC). Source: Table 1S: module=red & fold change >= 1.5.
16 genes: ATF4, CEBPB, CEBPG, CHAC1, DDIT4, DDX10, E2F7, GRPEL2, LRP8, MTHFD2, NCEH1, SLC7A5, STC2, STX11, TUBE1, VEGFA

GARGALOVIC_RESPONSE_TO_OXIDIZED_PHOSPHOLIPIDS_SALMON_DN
Genes from the salmon module which are dn-regulated in HAEC cells (primary aortic endothelium) after exposure to the oxidized 1-palmitoyl-2-arachidonyl-sn-3-glycerophosphorylcholine (oxPAPC). Source: Table 1S: module=salmon & fold change < 0.667.
15 genes: ADGRG6, APOL3, ARHGEF37, CXADR, CYRIA, GJA4, GMPR, KLRG1, LYN, NUDT4, PIK3IP1, PIK3R3, PROX1, TRIM25, VGLL4

GARGALOVIC_RESPONSE_TO_OXIDIZED_PHOSPHOLIPIDS_TAN_DN
Genes from the tan module which are dn-regulated in HAEC cells (primary aortic endothelium) after exposure to the oxidized 1-palmitoyl-2-arachidonyl-sn-3-glycerophosphorylcholine (oxPAPC). Source: Table 1S: module=tan & fold change < 0.667.
15 genes: CCDC9B, DCBLD1, EFNB2, ENC1, EXT1, FN1, ITGAV, LINC00581, NAV1, NUAK1, PDLIM7, PLD1, SLC35D1, SOX4, TPM1

GARGALOVIC_RESPONSE_TO_OXIDIZED_PHOSPHOLIPIDS_TURQUOISE_DN
Genes from the turquoise module which are dn-regulated in HAEC cells (primary aortic endothelium) after exposure to the oxidized 1-palmitoyl-2-arachidonyl-sn-3-glycerophosphorylcholine (oxPAPC). Source: Table 1S: module=turquoise & fold change < 0.667.
56 genes: ARMCX4, AURKA, BARD1, BUB1B, CBX2, CCDC51, CCNA2, CCNF, CDC20, CDK2AP2, CDKN2C, DDX28, DHRS3, E2F8, EID2B, ELOVL6, ENOSF1, ESPL1, EXOSC2, F8A1, FAM111A, FAM111B, GEMIN6, KIF15, KIFC1, LYL1, MKI67, NDC80, NEIL3, NIF3L1, NR2F6, NXF1, OSGEPL1, PAGR1, PIK3CG, PLCXD1, PLK1, PML, POLR3B, PPIL2, PPP1R35, PRMT7, RARA-AS1, RRS1, SGO2, SKP2, SPC24, TACC3, TIMM8A, TMPO, TREX1, TTLL12, XAF1, ZNF174, ZNF280D, ZNF93

GARGALOVIC_RESPONSE_TO_OXIDIZED_PHOSPHOLIPIDS_TURQUOISE_UP
Genes from the turquoise module which are up-regulated in HAEC cells (primary aortic endothelium) after exposure to the oxidized 1-palmitoyl-2-arachidonyl-sn-3-glycerophosphorylcholine (oxPAPC). Source: Table 1S: module=turquoise & fold change >= 1.5.
83 genes: KLF10, EGR1, CLIP2, GABARAPL1, NMRAL2P, PRMT2IP, DLGAP1-AS2, PALM2AKAP2, CLDN15, ARRDC3, ANKRD12, NECTIN3, ZBTB34, FBXO30, NIPA1, GPCPD1, HS6ST1, CLDND1, SPOPL, MYCT1, DUSP1, JUN, ZNF697, NCOA3, CFLAR, HIPK3, RORA, EMP1, ERN1, PTP4A1, GAN, ZNF264, AFF4, HYCC2, SAMD8, AGO2, CCDC117, TIPARP, RICTOR, CLIC2, ARHGAP5, CNKSR3, DUSP3, CREBRF, MERTK, FOSL2, PRNP, RRAGC, MYC, AHR, PIM3, TNPO1, TNFSF18, PTGR1, ZCCHC2, LINC00304, SGK1, GDF15, SLC7A11, SPIRE1, SMG1, GCLM, PANK3, IPMK, ACVR1, MAP1B, PGF, DIDO1, ZNF627, NAB2, DNAJB6, CCNG2, SLC25A25, FGFR1OP2, SPRY2, CCDC82, NRG1, ZFP36, RIT1, SLC4A7, SQSTM1, KLF6, CDC42EP2

GARGALOVIC_RESPONSE_TO_OXIDIZED_PHOSPHOLIPIDS_YELLOW_DN
Genes from the yellow module which are dn-regulated in HAEC cells (primary aortic endothelium) after exposure to the oxidized 1-palmitoyl-2-arachidonyl-sn-3-glycerophosphorylcholine (oxPAPC). Source: Table 1S: module=yellow & fold change < 0.667.
23 genes: B3GNT5, B4GALT5, CCDC85B, DENND5B, GEMIN4, HILPDA, KNOP1, LPCAT1, NREP, OXLD1, PATZ1, PCTP, PIK3R2, PML, RGL1, RGS3, RNF145, RTL10, SLC30A1, TMEM50B, ZMYND8, ZNF18, ZNF827

GARGALOVIC_RESPONSE_TO_OXIDIZED_PHOSPHOLIPIDS_YELLOW_UP
Genes from the yellow module which are up-regulated in HAEC cells (primary aortic endothelium) after exposure to the oxidized 1-palmitoyl-2-arachidonyl-sn-3-glycerophosphorylcholine (oxPAPC). Source: Table 1S: module=yellow & fold change >= 1.5.
33 genes: PPP3R1, CHIC2, NUP153, RAB8B, ENTPD7, TNPO1, JOSD1, GCLM, ATXN7, XPO1, CNST, GCLC, LDLR, HMOX1, OSGIN1, SLC7A1, C10orf88, UNKL, MACIR, NAV3, PHLPP2, WHAMMP4, HAPSTR1, KLF4, KDM7A, SGMS2, MOSMO, TULP3, GK, LCOR, KITLG, NPC1, DIPK2A
